Relations of Homo sapiens LINC00472 in curated interaction databases, through Pathway Commons

LINC00472 interacts with DDX39A (BioGRID) [PMID 32393512].